Transcription factor: KLF13 (KLF transcription factor 13)
Species: Homo sapiens
Database: ChEA3, ReMap ChIP-seq library
Content: genes near the strongest ChIP-seq peaks of the factor, merged over experiments

Putative targets (1446):
KLF13, MIR3189, LINC02352, LRRC25, GDF15, KLF16, MIR6727, INTS11, CPTP, ACAP3, PUSL1, TAS1R3, SSBP4, ARVCF, TANGO2, ADAMTS14, REXO1, MIR6808, TONSL, ZFTRAF1, KIFC2, SNORA52, CIRBP, PNPLA2, KCNH2,
PIDD1, RPLP2, SLC6A6, CRACR2B, NEK8, TLCD1, CIRBP-AS1, CCDC116, TRIB3, SDF2L1, TRIM7, MIDN, SNORD4B, LINC01816, SNORD42A, YDJC, BCR, CD151, TONSL-AS1, SNORD4A, NOS3, LINC01962, ACTB, LINC00963, MIR6893,
SNORD42B, LTBP4, AGRN, FOXH1, FAM174C, RPL23A, SDC3, SNORA70, PPP1R16A, RAB34, DVL1, RPL10, ICAM5, SYNGR3, MIR661, EMD, RGL2, PER1, GFER, NOXO1, CDC37, TAPBP, ATP5F1D, TRIM41, ICAM4,
MIR4638, RNA5SP124, GLI1, MIR6726, SLC25A22, QRFP, INHBE, MIR301B, MIR130B, VPS28, NEAT1, THAP7, THAP7-AS1, MIR6834, BHLHE40-AS1, FLNA, PANO1, WDR46, PTP4A3, JSRP1, PFDN6, TBL3, OAZ1, HMBS, ISG15,
PDIK1L, TRPT1, NUDT22, MIR185, PDE4A, ABHD17A, DLGAP1-AS2, ZBTB22, STUB1, MIR6883, NRSN2-AS1, MIR612, CKS1B, DNAJC4, MIR4258, SHC1, BHLHE40, HES4, FIBP, VAMP2, MIR6873, CCDC85B, RHBDL1, JMJD8, ERCC1,
P2RX6, NRSN2, FLAD1, LINC01311, HSPA1B, MAFG, MILIP, CBARP, CTSW, MIR4761, TAFAZZIN, HSPA1A, VEGFB, EHD1, HSPA1L, FOSB, RHOT2, RN7SL371P, SPATA2L, PROCA1, RNF151, DNASE1L1, ISYNA1, EFEMP2, MIR4688,
MDK, SNHG32, H2AX, SNORA78, SNORD48, SIRT7, SNHG9, RPS2, SLC25A1, TRAF4, ARHGDIA, WDR24, EFNA4, MIR3188, PYGO2, JUND, POLR2L, PPM1N, FKBP2, SNORD52, NPB, HYAL2, TSPAN4, SNORA64, RTN2,
MIR192, LSM2, LENEP, VPS11, MIR194-2, SNORA10, PCYT2, CFL1, APC2, TUSC2, VPS9D1-AS1, ALYREF, FASTK, ZGLP1, BCOR, PPP1R14B, MUS81, ANAPC11, DAXX, ABCA7, RPS15, KIFC1, DBN1, FSCN1, CBFA2T3,
PEAK3, B3GALT4, SLC39A4, DLGAP1-AS1, RHOF, STK40, TMUB1, VEGFA, EFNA3, C19orf25, RPL18, LINC01089, MIR194-2HG, SPHK2, P4HB, ZNF598, DBP, RN7SKP249, SETD1B, NPW, NFE2, COPZ1, ADAM15, NDUFB10, RAB36,
GP1BB, EFNA2, CHRM4, CDK5, PYCR1, NR1D1, SLC4A2, MIR4736, VASP, RSPH14, LYL1, SH2D6, AGAP3, LINC00656, MARS1, ICAM1, MXRA8, CAPG, FOSL1, SYT5, RASSF1-AS1, GSDMD, PHF1, CPSF1, WDR90,
MIR6835, PLCB3, ZBTB7B, LINC02166, SNORD118, REEP6, PCSK4, MALAT1, SHKBP1, RNA5SP478, CNPY4, PLEC, TAF6, RPL3L, CEND1, MIR6088, MIR6855, AP4M1, LINC00896, GNAZ, MCM7, HMGA1, HYOU1, MIR142, PBXIP1,
TBX1, FDX2, SACK1E, ENTREP3, PCBP1-AS1, DCST1-AS1, ZFP36L2, CYC1, SEPTIN5, CLCN6, IQCN, DNAAF3, CLIC3, PIEZO1, RASSF1, ZMYND10-AS1, RN7SL657P, TMEM107, VARS1, C2CD2L, PAXX, LINC01126, MIR23A, MRPL20, CXXC5-AS1,
ZNF276, MAF1, MIR27A, MTHFR, HYAL1, RN7SL219P, CCNL2, MIR24-2, LINC00239, MKNK2, GPAA1, CLIC1, SMIM29, LINC02320, MSH5, MSH5-SAPCD1, VPS9D1, PPFIA3, MROH6, PIM1, SMIM1, C19orf73, PDLIM7, TXNRD2, CITED4,
FAM110D, MIR4321, GBA1, LZTR1, ERF, HSP90AB1, SEPTIN1, FBXL18, F2RL3, VPS52, MYADML2, RPS18, BBC3, INHBC, TUBB4B, ZNF771, LSM10, COMT, ASIC3, EPHA2, MIR106B, WDR97, MIR6847, MIR93, NANOS3,
CLCNKB, TSPOAP1, MIR25, SLC34A3, FGFRL1, HNRNPL, SHARPIN, AP3D1, DOT1L, CUTA, SCAMP3, FBXL16, PPIL2, RN7SL574P, EXOSC4, PPP1R3E, MIR4492, SLC7A4, MIR6791, AMH, TNNI3, MBLAC1, MIR1181, ARHGAP9, MIR6849,
CYSRT1, RNF224, GPR108, MIR1234, STAT5A, TRIP10, AURKAIP1, CXXC5, CCDC9, PGPEP1, MTA2, DDAH2, CA11, LINGO3, BCL7C, YIF1B, CNN2, YPEL1, MIR6750, MIR762, BCL2L2-PABPN1, GSK3A, MIR649, SNORD96A, FERMT3,
CTF1, RNF208, DMBX1, ATG9B, ARHGAP45, MIR4647, ZMYND10, TRMT1, C1orf232, COPS6, R3HDM4, SYNGAP1, ZNF593, NACC1, RN7SKP175, KISS1R, NAPRT, SNORD95, GSC2, R3HDM2, PPP4C, MED16, RNU6-9, C3, ZNF358,
ZC3H3, MCOLN1, HOMEZ, HES7, CDC42BPG, KCNK6, CIC, ABCB8, FAM131C, MIR223, TUT1, TNNT1, CIMIP2A, SLC17A7, ARID3A, BCL2L2, CYB561D2, TUBB, ALDOA, LCNL1, PPP1R35, SLC35B2, LIN7B, NPRL2, CRYBG2,
C1orf35, MRPL55, CDK10, GPT, MIR939, LAPTM5, MIR3190, MDC1, EGFL7, MCRIP2, ANKRD65, C19orf33, FDXR, CDKN1C, METTL26, GPR137, EML2-AS1, HCN3, PYCR3, DGAT1, CLK2, UNC45A, HDDC3, TIGD5, EML2,
EEF1D, LINC01270, TSPOAP1-AS1, RANBP1, ZNF692, RNU6-850P, RNU6-2, CENPT, SPACA4, MIR6816, RTN4, CDT1, TRMT2A, NUTF2, HMGN4, RN7SL835P, CNKSR1, MIR6746, ADCK5, HEXIM1, RN7SL263P, TMEM259, RNU4-27P, DDIT3, MBD6,
GFY, MIR616, MIR330, TENT5B, LINC01993, HNRNPA1, TXNDC2, RN7SL836P, CBX5, PTH2, STPG3, DAZAP1, SPACDR, SLC29A1, SUPT4H1, SAPCD1, TMEM278, PPP1R13L, PI4KA, POLR1G, MAPKAPK3, CISH, MIR6749, SCRT1, SNAP29,
ENO3, METRN, SAPCD1-AS1, TLCD3B, VWA7, PRR7-AS1, SLC52A2, MIR6875, SRRT, ZNF48, PFN1, CATSPERQ, TRIP6, ZNF3, SSU72, FADS3, PTPN7, NAB2, ASIC4, PNPLA6, ZMYND8, MICOS13, SLC33A2, SOCS1, MIR6848,
CCDC106, BLOC1S4, CATSPERG, SLC26A1, NEMP1, ZNF628, STPG3-AS1, ESS2, ROM1, GFUS, PRR7, HSD11B1L, DCST1, RNU6-236P, DCST2, RN7SL471P, UFSP1, MRFAP1L1, LPAR5, HYAL3, MIR4257, RMI2, NAA80, ALDH16A1, SLC49A3,
ESYT1, FBXL6, PRDX2, RN7SL823P, ZFP36, ZC3H10, GUK1, UPK2, SPAG7, THAP11, PIH1D1, MIR3620, RACK1, MNT, MYMX, FAM78A, LY6G6C, GATA1, SNORA80C, BCL9L, BEST1, NELFB, PEX11G, EML3, LINC01770,
NHSL3, HRC, VWA1, SLC27A4, PLCD3, BORCS6, RNASEH2A, FAAP20, MIR6758, SNORA77B, ALOXE3, PTGDS, HCG15, MIR4530, SLC67A1, ADAMTSL4, ZNF581, GIPR, WASF2, HSPG2, CATSPERZ, RPL41, ISOC2, ZNF580, ACBD4,
POLR3E, MIR6864, ITPKA, ZNF213, FADS1, ZNF526, TRMT112, PRDX5, DEDD2, CDC34, ZNF213-AS1, BBLN, TMEM115, RN7SL513P, MIR6865, KCNK4, LSM4, ACTG1, ETFB, E4F1, JUNB, ABT1, CLCNKA, WFIKKN1, TPGS1,
ZDHHC8, MDC1-AS1, ESRRA, RALGDS, DPAGT1, HSPB7, BAD, TNRC18, RNPEPL1, LRRC74B, TMEM223, TMEM179B, MIR6748, IDUA, DGKQ, MVD, PPT2, PPT2-EGFL8, MAN2A2, SLC67A1-AS, SNAI3-AS1, ECH1, MIR6514, U2AF2, INAFM1,
RN7SL251P, SERPINH1, PRRT1, STX10, IER2, GAMT, SERTAD3, FTH1, HSPA5, RNF223, MAG, LRRC47, FBXL19, PGP, CHMP4A, LINC02354, MIR639, MIR1286, DNAJB1, SERTAD1, FBXL19-AS1, APRT, POLR2I, POLR2E, PLEKHG2,
TRUB2, COQ4, MPIG6B, CATSPER4, ZNF784, MSRB1, ANTKMT, FDPS, MIR642A, CLDND2, TBCB, BRICD5, DNAJB12, TMEM105, TBX6, PLEKHJ1, MDP1, LINC02908, ANKMY1, NDUFV1-DT, NDUFV1, SLC25A11, SREBF1, MIR4749, RNU6-950P,
S100A1, PTOV1-AS2, RN7SL280P, COMTD1, DUSP28, NTN3, TBC1D24, PPP1R18, ID3, VILL, NEU1, RNF167, MIR4658, TSEN34, MBOAT7, CLDN15, MIR3618, MIR1306, PHF13, LAMTOR4, GSTP1, NAT14, CRB2, FNDC10, PRR19,
TSC22D4, TSSK4, MAP3K11, PTOV1-AS1, PKLR, IFITM3, MIR6787, RNU6-1238P, GATD1, IZUMO1, HSPBP1, DOK3, S100A13, RECQL4, SLC12A9-AS1, PCNX3, ZFAND2A, PEAR1, LRRC14, PTOV1, SAXO5, TECR, NRM, ABCA2, NFKBIE,
MIR5093, RASIP1, SF3A2, MIR6768, ACRBP, MIR3692, ZNF414, HEXIM2, MRPS18B, TRPM4, BABAM1, SH3BGRL3, GPX4, RN7SL811P, TRAPPC14, CTDSP1, MIR5684, KLHL21, SCNN1D, KCNQ1DN, ADAMTSL5, ZCWPW1, GNG8, BRSK1, CYBA,
EDC4, CHTOP, TUBB1, ARL8A, MIR3917, SWSAP1, PPP1R10, MYL6B, MEPCE, TBC1D17, CFD, MIR181C, NOTUM, LDB1, FLOT1, IER3-AS1, TUBB3, RAB3A, TMEM134, MIR1908, GJC2, ATG16L2, MIR6789, MIR181D, GZMM,
FSCN2, OPLAH, TEDC2, PAFAH1B3, CSTB, SLC16A3, PNKP, HDAC6, AKT1S1, RNU6-1243P, MIR4732, PKNOX1, ARAP1, STARD10, STMN1, CLDN9, MIR144, LY6G6D, RPS9, ATP6AP1, MRPL34, DGCR8, OVOL3, MIR451A, RHOC,
TMEM198, MIR1199, TAL1, GREP1, ZNF672, EEF1G, ACHE, ST3GAL2, THBS3, DNM1, CHPF, ZNF683, CLDN6, IER3, PPP1R27, ANKRD13D, SCAMP4, LINC01354, NDOR1, RN7SL473P, MIR26B, TMEM203, FTCD, TNFAIP3, C11orf68,
TNFRSF12A, NAIF1, SLC25A25, MISP3, MTX1, ZNF319, MSL1, LY6G6E, FUT7, DRAP1, DDIT4-AS1, ADAT3, NKG7, PKMYT1, USB1, PCGF3, RUSC1, RAPGEF3, THOC6, HCFC1R1, HDAC7, MIR7111, KHK, C19orf67, ZFPM1,
FKBPL, ATP5ME, IFRD2, MIR5189, MYL11, SNORA73B, ATP5F1E, S100P, CCDC188, EGFL8, ZNF367, LINC02692, CIZ1, TPRN, NHERF2, MIR4750, TMEM91, GRIN2C, MIR6829, FUT1, ZNF696, GTPBP2, MAD2L1BP, MRPL24, MLST8,
RPL10A, TBC1D10C, HAMP, FGF21, ANP32B, C6orf47, CSNK2B, PRCC, PRDX1, MCRIP1, NARF, TMEM127, NR2F6, DPM2, CIAO1, IL40, VSIG10L, ATAT1, SPATC1L, HES1, PABPN1, CAPZB, DDA1, PTGIR, ZNF205,
ZNF865, CCDC24, ATF6B, SSC5D, TBC1D10B, RAVER1, NBEAL2, MYL5, SAE1, NPRL3, RNU6-29P, CCDC88B, ANKLE1, LINC01451, RN7SL688P, NSD2, NADK, ARF1, DNASE1L2, ZC3H4, DCTPP1, PRPSAP1, GPANK1, EIF1, ATF4,
LINC01484, RPL36, MIR4664, BCAT2, TRNP1, USHBP1, ABHD8, SNORA73A, MIR4505, PPM1F, TGFB1, MIR1227, ZP3, CLCF1, TAF6L, TM9SF1, C6orf47-AS1, RARA, SACK1H, KDM6B, C9orf78, C9orf50, RAB3IL1, MIR4519, MIR126,
IQANK1, B3GAT3, GAPVD1, PPP1R15A, NYAP1, MIR7155, PIGO, BCL3, MIR762HG, MPV17L2, NXF1, MAST3, RRP1, STOML2, MIR6721, MIR7974, UBE2I, LY6G6F, FES, CCDC12, MYL6, MED29, RN7SL600P, PAF1, NTMT1,
TH2LCRR, TMC6, USP20, CTSD, PIP5KL1, C20orf203, FRMD8, LINC02481, TXNIP, PERM1, PLPPR2, DDIT4, MRPL4, RUSC1-AS1, TMC8, LRRC71, FLYWCH1, LCAT, IL12RB1, RCCD1, PRKCZ-AS1, S100A14, PALM3, FKBP5, HGH1,
ABHD16A, CASKIN1, MED15, LCN2, KLHL22, PSD, LAMC3, MINCR, FTCD-AS1, PPM1J, SNHG3, MIR4692, RCC1, TMEM235, ZNHIT2, KLF9, NR4A1, GRINA, MAP3K6, RNY3P11, PRAM1, CTSZ, FIZ1, ELAVL3, MAPK15,
RNU6-23P, RHOG, EPOR, SAMD1, MIR6854, LRRC24, CSKMT, SNORA57, UQCC3, C11orf98, GAPDH, TM7SF2, EMILIN1, LINC01556, LIN37, MIGA2, ARID1A, GPR152, SYNC, YPEL3, NOL3, HAGHL, CCDC78, PTPRH, PAQR7,
CABP4, C1orf167, GTF2H4, VARS2, SPHK1, ADGRG3, SYNJ2-IT1, CYBC1, MIR4646, TRPM1, CORO1B, RN7SL66P, PRR3, KCNK7, BAG6, LINC01011, NQO2, CMBL, LBHD1, MRPL49, GNL1, EP400, TNPO2, SYNJ2, GEMIN7,
PRX, MARK4, RNF187, FIS1, FAU, SLC48A1, FBXL15, PPRC1, BTBD2, APOM, ZNF653, MC1R, U2AF1L4, FAM222B, CLCN2, IP6K3, POLR2H, PSENEN, IBA57-DT, IPO4, EFHD2, IBA57, ERAL1, CCDC57, TMEM205,
AIP, KCNQ1-AS1, RAB31, SELPLG, HOXB4, ZNF524, CD22, ZMIZ1-AS1, CDR2L, DDX41, TMEM88, ZNF296, REEP4, RAB3D, LONP1, LY6G5B, MIR10A, HEMGN, ATG2A, HSPB6, PROSER3, LINC01768, CUEDC2, BTBD19, GBGT1,
TMEM250, UHRF1, CATSPERD, KLF11, BLVRB, ARRDC5, ELANE, YWHAG, ZNF623, SH3GLB2, HSF4, ARMC5, IGFLR1, CCND3, AGPAT1, TMEM151B, RPL8, TAF8, MIR6850, TNP2, LINC01132, RAB40C, NEDD8-MDP1, SEMA4C, CCDC136,
GMPR2, PPP2R5B, RN7SL332P, SOX12, NEDD8, RN7SL353P, B4GALT2, FURIN, RNF5, DYNLT4, PLEKHA4, C8orf82, GDI1, SPTBN4, PTP4A2, CCDC163, MMACHC, TOR1A, AIFM3, TBC1D14, MIR6738, MIR8085, RXFP4, RNU6-317P, SNX32,
C6orf136, PXN, RPS6KB2, PPP1CA, ARRDC2, DGKZ, PRR36, ZMIZ1, SPN, UBC, MIR5188, RNU6-761P, WDR18, B4GALNT4, RPL22, C21orf58, SNORD68, PTPRCAP, CARINH, PCNT, MAST1, BICDL2, S100A16, MIR4284, SLC12A4,
CHD4, STAT5B, PTPN18, IRF3, PRMT1, ISG20L2, PSMB10, RNF207, CARNS1, IL27RA, WDR81, MIR22HG, AHDC1, MIR92B, CNPY2, MIR5004, TSPAN1, HDGF, MAP1LC3B2, CYB5D1, YIF1A, RNH1, CCDC159, NUP210, METTL25B,
HR, RTBDN, MIR6833, MIR3132, PAN2, IL23A, ZNF34, SSH3, VMA22, BCL2L12, TRADD, IMP4, RPL13, ZNF747, HOXB5, TMEM145, GEMIN7-AS1, PPP1R37, RPS6KB2-AS1, PMVK, PRSS16, CSNK1D, SAMD11, ZNF517, MLLT11,
PDE4C, MIR6515, RAD23A, FBXL8, SNORD41, PPP5D1P, CALR, SHISA7, IL17C, PAQR4, CALM3, ZBTB17, GPN2, OST4, SNORD3J, HNRNPF, GP1BA, HCG11, HID1, SLC25A45, SEMA4B, HCG25, DDB1, VIL1, PXMP4,
CCDC28B, PLPP7, RLN3, PRICKLE3, IL4, TRIM28, CCDC27, MMP15, EHBP1L1, LINC01983, STIP1, RNU5E-1, FIBCD1, C1orf159, ANKRD34A, POLR3GL, RNA5SP463, RN7SL525P, MAFK, EPHB4, DCTN2, RPS19BP1, TMEM151A, ADAMTSL4-AS1, LURAP1,
MUC1, SYTL1, MIR589, THAP3, LRRC8E, TULP2, SKI, IFITM1, MIR146B, RNU6-118P, MKNK1-AS1, ING4, LTK, IQCC, TNXB, INTS5, DHX16, MIR6751, MIB2, FCSK, DNAJA3, FLNC, SYNGR2, RN7SL395P, CORO7,
VDAC2, MIR22, GAL3ST4, MIR4269, FLOT2, USP21, LINC00885, GRIN3B, NRN1L, RNU5B-3P, CAPN10-DT, PUS1, CAPN10, MIR6846, RNU5E-4P, AGER, RN7SL619P, MIR4640, TFR2, E2F2, RIN1, ZNF311, C12orf57, RNU7-1, ARMC7,
FAM89B, LETM1, RINL, NPDC1, PTTG1IP, HID1-AS1, CPNE7, FCN3, SLC12A9, IRF1, THEMIS2, TBL2, NUCB1, RARA-AS1, TUBB2A, CS, ENG, RNF31, PSME2, USF2, FARSA, MIR5194, RNU7-181P, MMP25, PLK3,
SRARP, TEAD3, TRAM2, UBALD1, RN7SL149P, UFC1, QPRT, UBXN1, ST6GALNAC4, DCDC2B, FXYD1, PIGV, MGRN1, TRAM2-AS1, MIR7703, EMC9, GLI4, BCL7B, OPN1SW, EPS8L1, H2BC12
